17598908-Table1
Homo sapiens, Harmonizome dataset GeneSigDB Published Gene Signatures

Study: PMID:17598908
Link: http://genesigdb.org/genesigdb/signaturedetail.jsp?signatureId=17598908-Table1
Set type: PubMedID
Association: gene-PubMedID associations by PubMedID of publication reporting gene signature
Measurement: association by data aggregation

Genes (51):
- MSN (moesin)
- MTMR2 (myotubularin related protein 2)
- CXCL2 (C-X-C motif chemokine ligand 2)
- EPHA2 (EPH receptor A2)
- ICAM1 (intercellular adhesion molecule 1)
- PLSCR1 (phospholipid scramblase 1)
- DNMT1 (DNA methyltransferase 1)
- CDC25B (cell division cycle 25B)
- EXT1 (exostosin glycosyltransferase 1)
- PAK1IP1 (PAK1 interacting protein 1)
- WWTR1 (WW domain containing transcription regulator 1)
- SRPK1 (SRSF protein kinase 1)
- TXNRD1 (thioredoxin reductase 1)
- NDC80 (NDC80 kinetochore complex component)
- OSBPL3 (oxysterol binding protein like 3)
- ACSL4 (acyl-CoA synthetase long chain family member 4)
- RND3 (Rho family GTPase 3)
- PRNP (prion protein (Kanno blood group))
- CAV2 (caveolin 2)
- IL7R (interleukin 7 receptor)
- TTK (TTK protein kinase)
- SF3A3 (splicing factor 3a subunit 3)
- SIRPA (signal regulatory protein alpha)
- ZPR1 (ZPR1 zinc finger)
- UPP1 (uridine phosphorylase 1)
- ADORA2B (adenosine A2b receptor)
- PLAUR (plasminogen activator, urokinase receptor)
- ENO1 (enolase 1)
- GTPBP8 (GTP binding protein 8)
- CAPN2 (calpain 2)
- ACTN1 (actinin alpha 1)
- CTSC (cathepsin C)
- NT5E (5'-nucleotidase ecto)
- DONSON (DNA replication fork stabilization factor DONSON)
- SCHIP1 (schwannomin interacting protein 1)
- COL4A2 (collagen type IV alpha 2 chain)
- KIFC3 (kinesin family member C3)
- SLC7A7 (solute carrier family 7 member 7)
- USP1 (ubiquitin specific peptidase 1)
- IL15 (interleukin 15)
- LCN2 (lipocalin 2)
- GBP1 (guanylate binding protein 1)
- TRIP10 (thyroid hormone receptor interactor 10)
- EPB41L2 (erythrocyte membrane protein band 4.1 like 2)
- IL6 (interleukin 6)
- SLC9A6 (solute carrier family 9 member A6)
- IGF2BP2 (insulin like growth factor 2 mRNA binding protein 2)
- RAI14 (retinoic acid induced 14)
- ELF4 (E74 like ETS transcription factor 4)
- C1GALT1 (core 1 synthase, glycoprotein-N-acetylgalactosamine 3-beta-galactosyltransferase 1)
- SERPINB8 (serpin family B member 8)
